positive regulation of immature T cell proliferation in thymus (GO:0033092)
Homo sapiens, miEAA, GO Annotations indirect mature

microRNAs (38):
- hsa-miR-548az-5p
- hsa-miR-30b-5p
- hsa-miR-142-3p
- hsa-miR-6818-5p
- hsa-miR-324-3p
- hsa-miR-122-5p
- hsa-miR-4313
- hsa-miR-181b-5p
- hsa-miR-6882-3p
- hsa-miR-7108-3p
- hsa-miR-147a
- hsa-miR-887-3p
- hsa-miR-6867-5p
- hsa-miR-567
- hsa-miR-30d-5p
- hsa-miR-181c-5p
- hsa-miR-30a-5p
- hsa-miR-595
- hsa-miR-30e-5p
- hsa-miR-877-3p
- hsa-miR-223-5p
- hsa-miR-548t-5p
- hsa-miR-106a-5p
- hsa-miR-1913
- hsa-miR-30c-5p
- hsa-miR-191-5p
- hsa-miR-21-5p
- hsa-miR-92a-1-5p
- hsa-miR-1292-3p
- hsa-miR-181a-5p
- hsa-miR-6887-3p
- hsa-miR-181d-5p
- hsa-miR-4781-3p
- hsa-miR-297
- hsa-miR-204-5p
- hsa-miR-1471
- hsa-miR-24-3p
- hsa-miR-335-5p
